# phosphodiesterase decapping endonuclease activity

Organism: Nakaseomyces glabratus CBS 138
Source: Gene Ontology annotations
Aspect: molecular function
Evidence codes: IEA electronic annotation

Catalysis of the removal of the cap from an unmethylated 5'-end capped RNA resulting in the release of the entire cap structure (GpppN) and a 5' monophosphorylated RNA.

Genes annotated directly (1):
- CAGL0C01925g: enables, IEA

Identifier: GO:1990174
Parent terms: is a RNA endonuclease activity producing 5'-phosphomonoesters, hydrolytic mechanism
